GO term: female meiotic nuclear division
Species: Drosophila melanogaster
Database: Gene Ontology annotations
Description: A cell cycle process by which the cell nucleus divides as part of a meiotic cell cycle in the female germline.
Identifier: GO:0007143
Parent terms: is a meiotic nuclear division; part of female gamete generation
Child terms with annotated genes: spindle assembly involved in female meiosis (15); female meiosis I (8); female meiosis II (6); female meiosis chromosome segregation (15); polar body extrusion after meiotic divisions (1)
Aspect: biological process
Evidence codes: IGI genetic interaction; IMP mutant phenotype; TAS traceable author statement

Genes annotated directly (34):
- ball (ballchen): involved in, IMP PMID:16230526; IMP PMID:16301329
- Cks30A (Cyclin-dependent kinase subunit 30A): involved in, IMP PMID:17251266
- corolla (corolla): involved in, IMP PMID:23173088; IMP PMID:24913682
- cort (cortex): involved in, IMP PMID:11252055
- cup (cup): involved in, IGI with nanos PMID:11060247
- CycG (Cyclin G): involved in, IMP PMID:22976300
- dhd (deadhead): involved in, IMP PMID:7516301
- grau (grauzone): involved in, IMP PMID:10683177
- gwl (greatwall): involved in, IMP PMID:22649080
- HP6 (Heterochromatin protein 6): involved in, IMP PMID:17600690
- lds (lodestar): involved in, IMP PMID:19047413
- lwr (lesswright): involved in, IGI with Axs PMID:11260265; IGI with mei-218 PMID:11260265; IGI with ncd PMID:11260265
- mamo (maternal gene required for meiosis): involved in, IMP PMID:17600690
- mei-217 (meiotic 217): involved in, IMP PMID:23173088
- mei-218 (meiotic 218): involved in, IMP PMID:23173088
- mei-38 (meiotic 38): involved in, IMP PMID:18757915
- mei-9 (meiotic 9): involved in, IMP PMID:23173088
- mei-S332 (meiotic from via Salaria 332): involved in, IMP PMID:5728740
- Mps1 (Monopolar spindle 1): involved in, IMP PMID:17630834
- msps (mini spindles): involved in, IMP PMID:11433295
- mus304 (mutagen-sensitive 304): involved in, IMP PMID:10733527
- Myt1 (Myt1): involved in, IMP PMID:16107480
- nod (no distributive disjunction): involved in, IMP PMID:23173088
- polo (polo): involved in, IMP PMID:16971474
- Pp2B-14D (Protein phosphatase 2B at 14D): involved in, IMP PMID:16860743
- sgg (shaggy): involved in, IMP PMID:22421435
- solo (sisters on the loose): involved in, IMP PMID:23874232
- spn-A (spindle A): involved in, IMP PMID:14592983
- sra (sarah): involved in, IMP PMID:16860743; IMP PMID:16860744; IMP PMID:22421435
- Syx13 (Syntaxin 13): involved in, IMP PMID:11732848
- tacc (transforming acidic coiled-coil protein): involved in, TAS PMID:12325124
- vilya (vilya): involved in, IMP PMID:23173088
- wac (wee Augmin): involved in, IMP PMID:19289792
- yem (yemanuclein): involved in, IMP PMID:21080953

Further genes annotated to more specific terms (21):
- Axs (Abnormal X segregation)
- cal1 (chromosome alignment defect 1)
- Cenp-C (Centromeric protein-C)
- east (enhanced adult sensory threshold)
- fzy (fizzy)
- gammaTub37C (gamma-Tubulin at 37C)
- Grip128 (Grip128)
- Grip71 (Grip71)
- Grip75 (Grip75)
- Incenp (Inner centromere protein)
- Klp10A (Kinesin-like protein at 10A)
- Klp3A (Kinesin-like protein at 3A)
- mei-41 (meiotic 41)
- mtrm (matrimony)
- mud (mushroom body defect)
- mus301 (mutagen-sensitive 301)
- ncd (non-claret disjunctional)
- spir (spire)
- SRPK (SR Protein Kinase)
- sub (subito)
- wisp (wispy)
